syndromic microphthalmia 12
Homo sapiens, Rat Genome Database disease ontology annotations

A syndromic microphthalmia characterized by bilateral microphthalmia, pulmonary hypoplasia, and diaphragmatic hernia that has material basis in compound heterozygous or heterozygous mutation in the RARB gene on chromosome 3p24.2.

Identifier: DOID:0111800
Synonyms: MCOPS12; microphthalmia with or without pulmonary hypoplasia, diaphragmatic hernia, and/or cardiac defects
Parent terms: is a autosomal genetic disease; is a syndromic microphthalmia
Evidence codes: IAGP association of genotype and phenotype

Genes annotated directly (1):
- RARB (retinoic acid receptor beta): IAGP from ClinVar; IAGP from OMIM; IAGP from ClinVar PMID:14973393; 5 more
